Set: TBL1XR1
Species: Homo sapiens
Database: Enrichr library Transcription Factor PPIs
Set type: proteins that physically interact with the named protein or belong to its complex

Genes (36):
- RARA (retinoic acid receptor alpha)
- PSMA3 (proteasome 20S subunit alpha 3)
- CHD4 (chromodomain helicase DNA binding protein 4)
- SKI (SKI proto-oncogene)
- LIN54 (lin-54 DREAM MuvB core complex component)
- THRA (thyroid hormone receptor alpha)
- APC2 (APC regulator of Wnt signaling pathway 2)
- RNF2 (ring finger protein 2)
- ABCF1 (ATP binding cassette subfamily F member 1)
- EMD (emerin)
- TAB2 (TGF-beta activated kinase 1 (MAP3K7) binding protein 2)
- TBL1X (transducin beta like 1 X-linked)
- FOXP3 (forkhead box P3)
- HDAC5 (histone deacetylase 5)
- HDAC3 (histone deacetylase 3)
- APC (APC regulator of Wnt signaling pathway)
- ELAVL1 (ELAV like RNA binding protein 1)
- NOTCH1 (notch receptor 1)
- BCL3 (BCL3 transcription coactivator)
- GPS2 (G protein pathway suppressor 2)
- CORO2A (coronin 2A)
- CTNNB1 (catenin beta 1)
- AR (androgen receptor)
- H2BC21 (H2B clustered histone 21)
- PRKCD (protein kinase C delta)
- KDM1A (lysine demethylase 1A)
- UBE2D1 (ubiquitin conjugating enzyme E2 D1)
- BCL6 (BCL6 transcription repressor)
- THRB (thyroid hormone receptor beta)
- NCOR1 (nuclear receptor corepressor 1)
- CD2BP2 (CD2 cytoplasmic tail binding protein 2)
- H4C14 (H4 clustered histone 14)
- UBE2E3 (ubiquitin conjugating enzyme E2 E3)
- UBC (ubiquitin C)
- SOX2 (SRY-box transcription factor 2)
- ESR1 (estrogen receptor 1)
